Organism: Drosophila melanogaster
Source: Alliance of Genome Resources curated wild-type expression (part 1 of 3)

Genes expressed here (844):
- Aatf: (embryonic stage 7, RNA in situ); (embryonic stage 10, RNA in situ); 2 more
- Acf: (embryonic stage 7, RNA in situ); (embryonic stage 8, RNA in situ)
- Ack-like: (embryonic stage 9, RNA in situ); (embryonic stage 10, RNA in situ)
- Act87E: (embryonic stage 8, RNA in situ); (embryonic stage 7, RNA in situ)
- Actn: (embryonic stage 7, RNA in situ); (embryonic stage 9, RNA in situ); 2 more
- Adf1: (embryonic stage 11, RNA in situ); (embryonic stage 9, RNA in situ); 2 more
- Adgf-A: (embryonic stage 7, RNA in situ); (embryonic stage 9, RNA in situ); 2 more
- Afg3l2: (embryonic stage 9, RNA in situ); (embryonic stage 10, RNA in situ); 2 more
- Ahcy: (embryonic stage 11, RNA in situ); (embryonic stage 9, RNA in situ); 2 more
- AIMP2: (embryonic stage 11, RNA in situ); (embryonic stage 9, RNA in situ); 4 more
- Ak2: (embryonic stage 10, RNA in situ); (embryonic stage 9, RNA in situ)
- Akt: (embryonic stage 9, RNA in situ); (embryonic stage 10, RNA in situ)
- AlaRS (Alanyl-tRNA synthetase): (embryonic stage 11, RNA in situ); (embryonic stage 12, RNA in situ)
- Aldh: (embryonic stage 10, RNA in situ); (embryonic stage 9, RNA in situ); 4 more
- alien: (embryonic stage 7, RNA in situ); (embryonic stage 9, RNA in situ); 2 more
- AlkB: (embryonic stage 8, RNA in situ); (embryonic stage 7, RNA in situ)
- Alp1: (embryonic stage 7, RNA in situ); (embryonic stage 9, RNA in situ); 2 more
- alpha-PheRS: (embryonic stage 12, RNA in situ); (embryonic stage 11, RNA in situ)
- alphaCOP: (embryonic stage 9, RNA in situ); (embryonic stage 10, RNA in situ); 2 more
- alphaTub67C: (embryonic stage 12, RNA in situ); (embryonic stage 9, RNA in situ); 2 more
- Ama (Amalgam): (embryonic stage 11, RNA in situ); (embryonic stage 12, RNA in situ); 4 more
- anox: (embryonic stage 11, RNA in situ); (embryonic stage 12, RNA in situ)
- aos: (embryonic stage 7, RNA in situ); (embryonic stage 9, RNA in situ); 2 more
- AP-2alpha: (embryonic stage, immunohistochemistry) PMID:9285813
- AP-2sigma: (embryonic stage 9, RNA in situ); (embryonic stage 10, RNA in situ)
- Arl6IP1: (embryonic stage 10, RNA in situ); (embryonic stage 8, RNA in situ); 2 more
- Arl8: (embryonic stage 10, RNA in situ); (embryonic stage 9, RNA in situ)
- Arp2: (embryonic stage 7, RNA in situ); (embryonic stage 8, RNA in situ); 2 more
- Arpc1: (embryonic stage 10, RNA in situ); (embryonic stage 9, RNA in situ)
- asf1: (embryonic stage 7, RNA in situ); (embryonic stage 8, RNA in situ); 2 more
- AsnRS-m: (embryonic stage 10, RNA in situ); (embryonic stage 9, RNA in situ)
- Asph: (embryonic stage 8, RNA in situ); (embryonic stage 12, RNA in situ); 4 more
- asrij: (embryonic stage 8, RNA in situ) PMID:12690451
- Atac2 (Ada2a-containing complex component 2): (embryonic stage 10, RNA in situ); (embryonic stage 9, RNA in situ)
- Atg18a: (embryonic stage 8, RNA in situ); (embryonic stage 7, RNA in situ)
- ath: (embryonic stage 12, RNA in situ); (embryonic stage 10, RNA in situ); 2 more
- atos (atossa): (embryonic stage 7, RNA in situ); (embryonic stage 9, RNA in situ); 2 more
- ATP6AP2: (embryonic stage 7, RNA in situ); (embryonic stage 8, RNA in situ); 2 more
- ATPsyndelta: (embryonic stage 12, RNA in situ); (embryonic stage 11, RNA in situ)
- ATPsynF: (embryonic stage 11, RNA in situ); (embryonic stage 7, RNA in situ); 4 more
- ATPsyngamma: (embryonic stage 12, RNA in situ); (embryonic stage 11, RNA in situ)
- ATPsynO: (embryonic stage 10, RNA in situ); (embryonic stage 9, RNA in situ)
- Atu: (embryonic stage 9, RNA in situ); (embryonic stage 8, RNA in situ); 2 more
- Atxn7: (embryonic stage 9, RNA in situ); (embryonic stage 7, RNA in situ); 2 more
- aurB: (embryonic stage 9, RNA in situ); (embryonic stage 10, RNA in situ); 2 more
- awd: (embryonic stage 9, RNA in situ); (embryonic stage 10, RNA in situ)
- babos: (embryonic stage 8, RNA in situ); (embryonic stage 7, RNA in situ)
- bap: (embryonic stage 10, RNA in situ); (embryonic stage 9, RNA in situ)
- Bap60: (embryonic stage 7, RNA in situ); (embryonic stage 8, RNA in situ); 2 more
- bard (bard): (embryonic stage 8, RNA in situ); (embryonic stage 7, RNA in situ)
- Bdp1: (embryonic stage 8, RNA in situ); (embryonic stage 10, RNA in situ); 2 more
- beat-IIIc: (embryonic stage 12, RNA in situ); (embryonic stage 11, RNA in situ)
- betaTub60D: (embryonic stage 10, RNA in situ) PMID:3125412; (embryonic stage 10, RNA in situ); 4 more
- bgm: (embryonic stage 9, RNA in situ); (embryonic stage 7, RNA in situ); 2 more
- BI-1: (embryonic stage 7, RNA in situ); (embryonic stage 8, RNA in situ)
- bic: (embryonic stage 12, RNA in situ); (embryonic stage 11, RNA in situ)
- Bin1: (embryonic stage 8, RNA in situ); (embryonic stage 7, RNA in situ)
- bin3: (embryonic stage 7, RNA in situ); (embryonic stage 8, RNA in situ); 4 more
- bnb: (embryonic stage 7, RNA in situ); (embryonic stage 8, RNA in situ)
- bnl (branchless): (embryonic stage 7, RNA in situ); (embryonic stage 8, RNA in situ); 2 more
- bonsai: (embryonic stage 7, RNA in situ); (embryonic stage 10, RNA in situ); 4 more
- bora: (embryonic stage 9, RNA in situ); (embryonic stage 10, RNA in situ); 2 more
- botv: (embryonic stage 7, RNA in situ); (embryonic stage 10, RNA in situ); 2 more
- bou: (embryonic stage 9, RNA in situ); (embryonic stage 7, RNA in situ); 2 more
- Brd7-9: (embryonic stage 9, RNA in situ); (embryonic stage 11, RNA in situ); 2 more
- brk: (embryonic stage 7, RNA in situ); (embryonic stage 8, RNA in situ)
- bru2: (embryonic stage 12, RNA in situ); (embryonic stage 7, RNA in situ); 4 more
- brwl: (embryonic stage 8, RNA in situ); (embryonic stage 7, RNA in situ)
- Bsg: (embryonic stage 8, RNA in situ); (embryonic stage 10, RNA in situ); 2 more
- Bub3: (embryonic stage 7, RNA in situ); (embryonic stage 8, RNA in situ)
- bys: (embryonic stage 9, RNA in situ); (embryonic stage 10, RNA in situ)
- c12.1: (embryonic stage 12, RNA in situ); (embryonic stage 11, RNA in situ); 4 more
- C1GalTA: (embryonic stage 10, RNA in situ); (embryonic stage 9, RNA in situ)
- Cam: (embryonic stage 10, RNA in situ); (embryonic stage 9, RNA in situ)
- car: (embryonic stage 9, RNA in situ); (embryonic stage 11, RNA in situ); 2 more
- Cat: (embryonic stage 10, RNA in situ); (embryonic stage 7, RNA in situ); 2 more
- cathD: (embryonic stage 8, RNA in situ); (embryonic stage 7, RNA in situ)
- cav: (embryonic stage 10, RNA in situ); (embryonic stage 7, RNA in situ); 2 more
- CBP: (embryonic stage 8, RNA in situ); (embryonic stage 7, RNA in situ)
- CCT1: (embryonic stage 11, RNA in situ); (embryonic stage 12, RNA in situ)
- CCT4: (embryonic stage 10, RNA in situ); (embryonic stage 9, RNA in situ); 2 more
- CCT5: (embryonic stage 9, RNA in situ); (embryonic stage 11, RNA in situ); 2 more
- CCT6: (embryonic stage 8, RNA in situ); (embryonic stage 7, RNA in situ); 2 more
- CCT8: (embryonic stage 9, RNA in situ); (embryonic stage 12, RNA in situ); 2 more
- CD98hc: (embryonic stage 12, RNA in situ); (embryonic stage 9, RNA in situ); 2 more
- Cdk1 (Cyclin-dependent kinase 1): (embryonic stage 8, RNA in situ); (embryonic stage 9, RNA in situ); 2 more
- Cf2: (embryonic stage 11, RNA in situ); (embryonic stage 12, RNA in situ)
- CG10053 (uncharacterized protein): (embryonic stage 7, RNA in situ); (embryonic stage 11, RNA in situ); 4 more
- CG10341 (uncharacterized protein): (embryonic stage 7, RNA in situ); (embryonic stage 12, RNA in situ); 2 more
- CG10467: (embryonic stage 10, RNA in situ); (embryonic stage 7, RNA in situ); 4 more
- CG10479: (embryonic stage 8, RNA in situ); (embryonic stage 9, RNA in situ); 2 more
- CG10602 (uncharacterized protein): (embryonic stage 8, RNA in situ); (embryonic stage 10, RNA in situ); 2 more
- CG10702 (uncharacterized protein): (embryonic stage 8, RNA in situ); (embryonic stage 10, RNA in situ); 2 more
- CG10903: (embryonic stage 9, RNA in situ); (embryonic stage 10, RNA in situ)
- CG10979: (embryonic stage 11, RNA in situ); (embryonic stage 12, RNA in situ)
- CG10984: (embryonic stage 11, RNA in situ); (embryonic stage 12, RNA in situ)
- CG11007 (uncharacterized protein): (embryonic stage 11, RNA in situ); (embryonic stage 12, RNA in situ); 4 more
- CG11076 (uncharacterized protein): (embryonic stage 10, RNA in situ); (embryonic stage 9, RNA in situ)
- CG11123: (embryonic stage 10, RNA in situ); (embryonic stage 7, RNA in situ); 4 more
- CG11134: (embryonic stage 9, RNA in situ); (embryonic stage 10, RNA in situ)
- CG11164: (embryonic stage 7, RNA in situ); (embryonic stage 8, RNA in situ)
- CG11200: (embryonic stage 10, RNA in situ); (embryonic stage 9, RNA in situ)
- CG11241: (embryonic stage 10, RNA in situ); (embryonic stage 9, RNA in situ)
- CG11247: (embryonic stage 12, RNA in situ); (embryonic stage 11, RNA in situ); 4 more
- CG11417: (embryonic stage 10, RNA in situ); (embryonic stage 9, RNA in situ)
- CG11444: (embryonic stage 8, RNA in situ); (embryonic stage 7, RNA in situ); 2 more
- CG11555 (uncharacterized protein): (embryonic stage 10, RNA in situ); (embryonic stage 9, RNA in situ); 4 more
- CG11696: (embryonic stage 7, RNA in situ); (embryonic stage 8, RNA in situ)
- CG11755: (embryonic stage 7, RNA in situ); (embryonic stage 8, RNA in situ)
- CG11791: (embryonic stage 8, RNA in situ); (embryonic stage 9, RNA in situ); 2 more
- CG11857: (embryonic stage 9, RNA in situ); (embryonic stage 10, RNA in situ)
- CG12091: (embryonic stage 9, RNA in situ); (embryonic stage 11, RNA in situ); 2 more
- CG12128: (embryonic stage 7, RNA in situ); (embryonic stage 8, RNA in situ); 2 more
- CG12177: (embryonic stage 8, RNA in situ); (embryonic stage 10, RNA in situ); 4 more
- CG12288: (embryonic stage 10, RNA in situ); (embryonic stage 9, RNA in situ)
- CG1233: (embryonic stage 9, RNA in situ); (embryonic stage 7, RNA in situ); 2 more
- CG12391: (embryonic stage 7, RNA in situ); (embryonic stage 8, RNA in situ)
- CG12576: (embryonic stage 9, RNA in situ); (embryonic stage 10, RNA in situ)
- CG12592: (embryonic stage 12, RNA in situ); (embryonic stage 11, RNA in situ)
- CG12608: (embryonic stage 9, RNA in situ); (embryonic stage 7, RNA in situ); 4 more
- CG12730: (embryonic stage 9, RNA in situ); (embryonic stage 8, RNA in situ); 2 more
- CG12744: (embryonic stage 12, RNA in situ); (embryonic stage 11, RNA in situ); 2 more
- CG12773 (uncharacterized protein): (embryonic stage 8, RNA in situ); (embryonic stage 7, RNA in situ)
- CG13003: (embryonic stage 11, RNA in situ); (embryonic stage 12, RNA in situ)
- CG13005: (embryonic stage 10, RNA in situ); (embryonic stage 12, RNA in situ); 2 more
- CG13185: (embryonic stage 11, RNA in situ); (embryonic stage 12, RNA in situ)
- CG13220: (embryonic stage 12, RNA in situ); (embryonic stage 11, RNA in situ)
- CG13551: (embryonic stage 12, RNA in situ); (embryonic stage 11, RNA in situ)
- CG13607: (embryonic stage 8, RNA in situ); (embryonic stage 7, RNA in situ)
- CG13667: (embryonic stage 7, RNA in situ); (embryonic stage 11, RNA in situ); 4 more
- CG13784: (embryonic stage 8, RNA in situ); (embryonic stage 10, RNA in situ); 2 more
- CG13850: (embryonic stage 12, RNA in situ); (embryonic stage 11, RNA in situ)
- CG13912: (embryonic stage 7, RNA in situ); (embryonic stage 8, RNA in situ)
- CG14270: (embryonic stage 11, RNA in situ); (embryonic stage 12, RNA in situ)
- CG14414: (embryonic stage 10, RNA in situ); (embryonic stage 9, RNA in situ)
- CG14641: (embryonic stage 9, RNA in situ); (embryonic stage 8, RNA in situ); 2 more
- CG14805: (embryonic stage 11, RNA in situ); (embryonic stage 8, RNA in situ); 4 more
- CG14937: (embryonic stage 9, RNA in situ); (embryonic stage 7, RNA in situ); 2 more
- CG14966: (embryonic stage 7, RNA in situ); (embryonic stage 8, RNA in situ); 4 more
- CG15211: (embryonic stage 9, RNA in situ); (embryonic stage 10, RNA in situ)
- CG1529: (embryonic stage 11, RNA in situ); (embryonic stage 9, RNA in situ); 2 more
- CG1542: (embryonic stage 7, RNA in situ); (embryonic stage 10, RNA in situ); 2 more
- CG15628: (embryonic stage 10, RNA in situ); (embryonic stage 9, RNA in situ)
- CG15717: (embryonic stage 12, RNA in situ); (embryonic stage 11, RNA in situ)
- CG15731 (uncharacterized protein): (embryonic stage 7, RNA in situ); (embryonic stage 8, RNA in situ)
- CG1582: (embryonic stage 12, RNA in situ); (embryonic stage 11, RNA in situ)
- CG1622: (embryonic stage 7, RNA in situ); (embryonic stage 8, RNA in situ)
- CG1637: (embryonic stage 9, RNA in situ); (embryonic stage 8, RNA in situ); 2 more
- CG1671: (embryonic stage 10, RNA in situ); (embryonic stage 9, RNA in situ)
- CG17328: (embryonic stage 7, RNA in situ); (embryonic stage 9, RNA in situ); 2 more
- CG17593: (embryonic stage 10, RNA in situ); (embryonic stage 9, RNA in situ)
- CG17768: (embryonic stage 10, RNA in situ); (embryonic stage 9, RNA in situ)
- CG1785 (uncharacterized protein): (embryonic stage 9, RNA in situ); (embryonic stage 10, RNA in situ); 2 more
- CG18273 (uncharacterized protein): (embryonic stage 8, RNA in situ); (embryonic stage 10, RNA in situ); 4 more
- CG18549: (embryonic stage 10, RNA in situ); (embryonic stage 9, RNA in situ)
- CG18766 (uncharacterized protein): (embryonic stage 11, RNA in situ); (embryonic stage 12, RNA in situ); 2 more
- CG2246: (embryonic stage 8, RNA in situ); (embryonic stage 9, RNA in situ); 4 more
- CG2493: (embryonic stage 11, RNA in situ); (embryonic stage 12, RNA in situ)
- CG2865 (uncharacterized protein): (embryonic stage 7, RNA in situ); (embryonic stage 9, RNA in situ); 2 more
- CG3008: (embryonic stage 10, RNA in situ); (embryonic stage 11, RNA in situ); 2 more
- CG30344: (embryonic stage 9, RNA in situ); (embryonic stage 10, RNA in situ)
- CG30349: (embryonic stage 11, RNA in situ); (embryonic stage 12, RNA in situ); 2 more
- CG3036 (uncharacterized protein): (embryonic stage 10, RNA in situ); (embryonic stage 8, RNA in situ); 2 more
- CG31365: (embryonic stage 8, RNA in situ); (embryonic stage 10, RNA in situ); 2 more
- CG31431: (embryonic stage 10, RNA in situ); (embryonic stage 7, RNA in situ); 2 more
- CG31612: (embryonic stage 9, RNA in situ); (embryonic stage 7, RNA in situ); 4 more
- CG31917: (embryonic stage 9, RNA in situ); (embryonic stage 7, RNA in situ); 2 more
- CG3198: (embryonic stage 11, RNA in situ); (embryonic stage 10, RNA in situ); 2 more
- CG32066: (embryonic stage 9, RNA in situ); (embryonic stage 10, RNA in situ)
- CG32176: (embryonic stage 12, RNA in situ); (embryonic stage 10, RNA in situ); 2 more
- CG32276: (embryonic stage 12, RNA in situ); (embryonic stage 11, RNA in situ); 2 more
- CG32278: (embryonic stage 12, RNA in situ); (embryonic stage 11, RNA in situ)
- CG32344: (embryonic stage 11, RNA in situ); (embryonic stage 12, RNA in situ)
- CG32409: (embryonic stage 9, RNA in situ); (embryonic stage 8, RNA in situ); 4 more
- CG32428: (embryonic stage 12, RNA in situ); (embryonic stage 11, RNA in situ)
- CG32486: (embryonic stage 9, RNA in situ); (embryonic stage 10, RNA in situ); 2 more
- CG32625: (embryonic stage 7, RNA in situ); (embryonic stage 11, RNA in situ); 4 more
- CG32982: (embryonic stage 10, RNA in situ); (embryonic stage 9, RNA in situ); 2 more
- CG33099: (embryonic stage 7, RNA in situ); (embryonic stage 8, RNA in situ); 2 more
- CG33672: (embryonic stage 12, RNA in situ); (embryonic stage 11, RNA in situ)
- CG34179: (embryonic stage 12, RNA in situ); (embryonic stage 11, RNA in situ)
- CG3420: (embryonic stage 12, RNA in situ); (embryonic stage 11, RNA in situ)
- CG3430: (embryonic stage 9, RNA in situ); (embryonic stage 7, RNA in situ); 2 more
- CG3434: (embryonic stage 11, RNA in situ); (embryonic stage 12, RNA in situ)
- CG3597: (embryonic stage 10, RNA in situ); (embryonic stage 9, RNA in situ); 2 more
- CG3663: (embryonic stage 7, RNA in situ); (embryonic stage 8, RNA in situ); 2 more
- CG3719: (embryonic stage 8, RNA in situ); (embryonic stage 7, RNA in situ); 4 more
- CG3732: (embryonic stage 8, RNA in situ); (embryonic stage 10, RNA in situ); 2 more
- CG3847: (embryonic stage 7, RNA in situ); (embryonic stage 8, RNA in situ)
- CG4069: (embryonic stage 11, RNA in situ); (embryonic stage 12, RNA in situ)
- CG41099: (embryonic stage 7, RNA in situ); (embryonic stage 8, RNA in situ)
- CG42232: (embryonic stage 10, RNA in situ); (embryonic stage 7, RNA in situ); 2 more
- CG42724: (embryonic stage 10, RNA in situ); (embryonic stage 9, RNA in situ); 2 more
- CG42788: (embryonic stage 11, RNA in situ); (embryonic stage 12, RNA in situ)
- CG4338: (embryonic stage 11, RNA in situ); (embryonic stage 10, RNA in situ); 4 more
- CG4364: (embryonic stage 11, RNA in situ); (embryonic stage 12, RNA in situ)
- CG4452: (embryonic stage 11, RNA in situ); (embryonic stage 12, RNA in situ)
- CG44774: (embryonic stage 9, RNA in situ); (embryonic stage 10, RNA in situ)
- CG44838: (embryonic stage 10, RNA in situ); (embryonic stage 7, RNA in situ); 2 more
- CG4627 (uncharacterized protein): (embryonic stage 7, RNA in situ); (embryonic stage 10, RNA in situ); 4 more
- CG46280: (embryonic stage 9, RNA in situ); (embryonic stage 8, RNA in situ); 2 more
- CG4679: (embryonic stage 12, RNA in situ); (embryonic stage 8, RNA in situ); 2 more
- CG4820: (embryonic stage 10, RNA in situ); (embryonic stage 9, RNA in situ)
- CG4829: (embryonic stage 7, RNA in situ); (embryonic stage 8, RNA in situ); 2 more
- CG4854: (embryonic stage 7, RNA in situ); (embryonic stage 11, RNA in situ); 4 more
- CG4882: (embryonic stage 12, RNA in situ); (embryonic stage 11, RNA in situ)
- CG4951: (embryonic stage 7, RNA in situ); (embryonic stage 9, RNA in situ); 2 more
- CG5033: (embryonic stage 7, RNA in situ); (embryonic stage 10, RNA in situ); 2 more
- CG5114: (embryonic stage 10, RNA in situ); (embryonic stage 9, RNA in situ)
- CG5346: (embryonic stage 7, RNA in situ); (embryonic stage 8, RNA in situ)
- CG5641: (embryonic stage 12, RNA in situ); (embryonic stage 9, RNA in situ); 2 more
- CG5800: (embryonic stage 10, RNA in situ); (embryonic stage 9, RNA in situ); 2 more
- CG5808 (uncharacterized protein): (embryonic stage 7, RNA in situ); (embryonic stage 9, RNA in situ); 2 more
- CG5850: (embryonic stage 9, RNA in situ); (embryonic stage 10, RNA in situ)
- CG5854: (embryonic stage 7, RNA in situ); (embryonic stage 9, RNA in situ); 2 more
- CG5885 (uncharacterized protein): (embryonic stage 9, RNA in situ); (embryonic stage 10, RNA in situ)
- CG5886: (embryonic stage 12, RNA in situ); (embryonic stage 11, RNA in situ)
- CG6345: (embryonic stage 8, RNA in situ); (embryonic stage 7, RNA in situ); 2 more
- CG6398: (embryonic stage 10, RNA in situ); (embryonic stage 8, RNA in situ); 2 more
- CG6695 (uncharacterized protein): (embryonic stage 12, RNA in situ); (embryonic stage 11, RNA in situ); 2 more
- CG6724: (embryonic stage 12, RNA in situ); (embryonic stage 10, RNA in situ); 2 more
- CG6766: (embryonic stage 12, RNA in situ); (embryonic stage 9, RNA in situ); 4 more
- CG6769: (embryonic stage 11, RNA in situ); (embryonic stage 12, RNA in situ); 2 more
- CG6805: (embryonic stage 7, RNA in situ); (embryonic stage 9, RNA in situ); 4 more
- CG6937: (embryonic stage 8, RNA in situ); (embryonic stage 12, RNA in situ); 4 more
- CG6983: (embryonic stage 7, RNA in situ); (embryonic stage 8, RNA in situ)
- CG7071: (embryonic stage 11, RNA in situ); (embryonic stage 9, RNA in situ); 4 more
- CG7182: (embryonic stage 8, RNA in situ); (embryonic stage 10, RNA in situ); 2 more
- CG7215: (embryonic stage 9, RNA in situ); (embryonic stage 7, RNA in situ); 2 more
- CG7271: (embryonic stage 8, RNA in situ); (embryonic stage 7, RNA in situ)
- CG7800 (uncharacterized protein): (embryonic stage 8, RNA in situ); (embryonic stage 10, RNA in situ); 4 more
- CG7970: (embryonic stage 7, RNA in situ); (embryonic stage 8, RNA in situ); 2 more
- CG7987: (embryonic stage 12, RNA in situ); (embryonic stage 7, RNA in situ); 4 more
- CG8034 (uncharacterized protein): (embryonic stage 9, RNA in situ); (embryonic stage 10, RNA in situ)
- CG8036: (embryonic stage 12, RNA in situ); (embryonic stage 11, RNA in situ)
- CG8067: (embryonic stage 12, RNA in situ); (embryonic stage 11, RNA in situ); 4 more
- CG8142: (embryonic stage 9, RNA in situ); (embryonic stage 8, RNA in situ); 2 more
- CG8173: (embryonic stage 11, RNA in situ); (embryonic stage 12, RNA in situ)
- CG8230: (embryonic stage 9, RNA in situ); (embryonic stage 8, RNA in situ); 2 more
- CG8289: (embryonic stage 9, RNA in situ); (embryonic stage 10, RNA in situ)
- CG8366: (embryonic stage 10, RNA in situ); (embryonic stage 7, RNA in situ); 2 more
- CG8414: (embryonic stage 9, RNA in situ); (embryonic stage 10, RNA in situ)
- CG8478: (embryonic stage 7, RNA in situ); (embryonic stage 8, RNA in situ); 2 more
- CG8526: (embryonic stage 9, RNA in situ); (embryonic stage 7, RNA in situ); 2 more
- CG8531: (embryonic stage 10, RNA in situ); (embryonic stage 9, RNA in situ)
- CG8545: (embryonic stage 8, RNA in situ); (embryonic stage 10, RNA in situ); 4 more
- CG8611 (uncharacterized protein): (embryonic stage 12, RNA in situ); (embryonic stage 9, RNA in situ); 2 more
- CG8635: (embryonic stage 11, RNA in situ); (embryonic stage 12, RNA in situ)
- CG8745: (embryonic stage 10, RNA in situ); (embryonic stage 9, RNA in situ)
- CG8788: (embryonic stage 10, RNA in situ); (embryonic stage 8, RNA in situ); 2 more
- CG8960: (embryonic stage 9, RNA in situ); (embryonic stage 8, RNA in situ); 2 more
- CG9123: (embryonic stage 8, RNA in situ); (embryonic stage 7, RNA in situ); 4 more
- CG9143 (uncharacterized protein): (embryonic stage 7, RNA in situ); (embryonic stage 8, RNA in situ)
- CG9171: (embryonic stage 10, RNA in situ); (embryonic stage 9, RNA in situ)
- CG9330: (embryonic stage 10, RNA in situ); (embryonic stage 8, RNA in situ); 4 more
- CG9416: (embryonic stage 11, RNA in situ); (embryonic stage 12, RNA in situ)
- CG9485: (embryonic stage 10, RNA in situ); (embryonic stage 9, RNA in situ); 2 more
- CG9588 (uncharacterized protein): (embryonic stage 7, RNA in situ); (embryonic stage 8, RNA in situ)
- CG9630: (embryonic stage 10, RNA in situ); (embryonic stage 9, RNA in situ)
- CG9663 (uncharacterized protein): (embryonic stage 8, RNA in situ); (embryonic stage 10, RNA in situ); 2 more
- CG9799: (embryonic stage 7, RNA in situ); (embryonic stage 8, RNA in situ)
- CG9933: (embryonic stage 9, RNA in situ); (embryonic stage 8, RNA in situ); 2 more
- CG9953: (embryonic stage 9, RNA in situ); (embryonic stage 8, RNA in situ); 2 more
- Chchd3: (embryonic stage 9, RNA in situ); (embryonic stage 10, RNA in situ)
- chn: (embryonic stage 10, RNA in situ); (embryonic stage 9, RNA in situ); 2 more
- Chrac-14: (embryonic stage 9, RNA in situ); (embryonic stage 10, RNA in situ); 2 more
- Chrac-16: (embryonic stage 10, RNA in situ); (embryonic stage 9, RNA in situ); 2 more
- cib: (embryonic stage 10, RNA in situ); (embryonic stage 9, RNA in situ); 2 more
- cl: (embryonic stage 8, RNA in situ); (embryonic stage 7, RNA in situ)
- clu: (embryonic stage 10, RNA in situ); (embryonic stage 11, RNA in situ); 2 more
- cmb: (embryonic stage 9, RNA in situ); (embryonic stage 7, RNA in situ); 2 more
- Cnb: (embryonic stage 10, RNA in situ); (embryonic stage 9, RNA in situ)
- CNBP: (embryonic stage 11, RNA in situ); (embryonic stage 12, RNA in situ)
- Cnep1r2: (embryonic stage 10, RNA in situ); (embryonic stage 9, RNA in situ); 2 more
- coro (Coronin): (embryonic stage 8, RNA in situ); (embryonic stage 7, RNA in situ)
- Cortactin: (embryonic stage 10, RNA in situ); (embryonic stage 8, RNA in situ); 2 more
- COX4 (Cytochrome c oxidase subunit 4): (embryonic stage 7, RNA in situ); (embryonic stage 11, RNA in situ); 4 more
- COX5B: (embryonic stage 12, RNA in situ); (embryonic stage 11, RNA in situ); 4 more
- COX7B: (embryonic stage 8, RNA in situ); (embryonic stage 7, RNA in situ); 4 more
- cpb: (embryonic stage 10, RNA in situ); (embryonic stage 9, RNA in situ)
- Cpsf100: (embryonic stage 7, RNA in situ); (embryonic stage 12, RNA in situ); 4 more
- Cpsf73: (embryonic stage 7, RNA in situ); (embryonic stage 9, RNA in situ); 2 more
- CR18166: (embryonic stage 7, RNA in situ); (embryonic stage 8, RNA in situ); 4 more
- crq: (embryonic stage 10, RNA in situ); (embryonic stage 8, RNA in situ); 4 more

Structure: head mesoderm
Anterior region of mesoderm that forms a vertical plate beside the anterior midgut rudiment (Campos Ortega and Hartenstein, 1997). After its initial ingression during ventral furrow formation, it continues to recruit cells from the surface of the embryo until the end of stage 10 (Campos Ortega and Hartenstein, 1997). It gives rise to the pharyngeal musculature, hemocytes, the corpus cardiacum and the visceral muscle of the esophagus (Campos Ortega and Hartenstein, 1997; de Velasco et al., 2006).
Identifier: FBbt:00000127
Synonyms: hms; procephalic mesoderm
Parent terms: is a developing embryonic structure; is a primordium; part of mesoderm
Child terms with annotated genes: embryonic hemocyte primordium (136); embryonic hemocyte anlage (3); dorsal pharyngeal muscle anlage (1)
